# GGPS1

Organism: Homo sapiens
Source: Enrichr library BioPlex 2017
Set type: proteins that physically interact with the named protein or belong to its complex
Resource: http://bioplex.hms.harvard.edu/

Genes (24):
- ZNF696 (zinc finger protein 696)
- SPATA24 (spermatogenesis associated 24)
- CCDC85C (coiled-coil domain containing 85C)
- IQGAP1 (IQ motif containing GTPase activating protein 1)
- ADCYAP1 (adenylate cyclase activating polypeptide 1)
- FOXD4L6 (forkhead box D4 like 6)
- TADA2B (transcriptional adaptor 2B)
- FOXD4 (forkhead box D4)
- TULP3 (TUB like protein 3)
- UNKL (unk like zinc finger)
- TAFA3 (TAFA chemokine like family member 3)
- FAM120A (family with sequence similarity 120 member A)
- TUSC1 (tumor suppressor candidate 1)
- ZNF517 (zinc finger protein 517)
- RPS4X (ribosomal protein S4 X-linked)
- IKZF5 (IKAROS family zinc finger 5)
- ZNF669 (zinc finger protein 669)
- ODAPH (odontogenesis associated phosphoprotein)
- CCDC69 (coiled-coil domain containing 69)
- TRAF3IP3 (TRAF3 interacting protein 3)
- SLTM (SAFB like transcription modulator)
- TRIM41 (tripartite motif containing 41)
- ZBTB42 (zinc finger and BTB domain containing 42)
- RNASE3 (ribonuclease A family member 3)
